Disease: meningioma
Species: Homo sapiens
Database: Rat Genome Database disease ontology annotations
Description: A central nervous system cancer that are manifested in the central nervous system and arise from the arachnoid cap cells of the arachnoid villi in the meninges.
Identifier: DOID:3565
Synonyms: meningiomas; meningiomatoses; meningiomatosis; meningothelial cell tumor; multiple meningioma; multiple meningiomas
Parent terms: is a central nervous system cancer; is a Nerve Tissue Neoplasms; is a Vascular Tissue Neoplasms; is a Meningeal Neoplasms
Child terms with annotated genes: clear cell meningioma (1); familial meningioma (16); meninges sarcoma (1)
Evidence codes: EXP inferred from experiment; HEP high-throughput expression pattern; IAGP association of genotype and phenotype; IEP expression pattern; TAS traceable author statement

Genes annotated directly (40):
- AKT1 (AKT serine/threonine kinase 1): EXP from CTD PMID:23334667; IAGP from ClinVar PMID:17611497
- ALAD (aminolevulinate dehydratase): EXP from CTD PMID:16140629
- ARHGAP28 (Rho GTPase activating protein 28): severity, IEP PMID:19885562
- BAP1 (BRCA1 associated deubiquitinase 1): EXP from CTD PMID:25231345
- CSMD3 (CUB and Sushi multiple domains 3): IAGP from ClinVar PMID:35101336
- CST3 (cystatin C): EXP from CTD PMID:19747051
- CSTB (cystatin B): EXP from CTD PMID:19747051
- CTSL (cathepsin L): EXP from CTD PMID:19747051
- DNMT1 (DNA methyltransferase 1): IAGP from ClinVar
- DNMT3A (DNA methyltransferase 3 alpha): IAGP from ClinVar PMID:11836534
- EPB41L3 (erythrocyte membrane protein band 4.1 like 3): IEP PMID:10888600
- EXTL3 (exostosin like glycosyltransferase 3): IAGP from ClinVar PMID:28492532
- FAT3 (FAT atypical cadherin 3): IAGP from ClinVar PMID:35101336
- GPX3 (glutathione peroxidase 3): severity, HEP PMID:19885562
- GSTM3 (glutathione S-transferase mu 3): IAGP PMID:16598069
- HES1 (hes family bHLH transcription factor 1): EXP from CTD PMID:21127729
- HGF (hepatocyte growth factor): disease progression, IEP PMID:12115353
- KLF4 (KLF transcription factor 4): IAGP from ClinVar PMID:35101336
- KMT2C (lysine methyltransferase 2C): IAGP from ClinVar PMID:27993330
- KMT2D (lysine methyltransferase 2D): disease progression, IEP PMID:26240495
- MLLT10 (MLLT10 histone lysine methyltransferase DOT1L cofactor): EXP from CTD PMID:21804547
- MN1 (MN1 proto-oncogene, transcriptional regulator): IAGP PMID:7731706; TAS PMID:16398473
- MTRR (5-methyltetrahydrofolate-homocysteine methyltransferase reductase): susceptibility, IAGP PMID:18483342
- NF1 (neurofibromin 1): IAGP from ClinVar PMID:10094256
- NF2 (NF2, moesin-ezrin-radixin like (MERLIN) tumor suppressor): EXP from CTD PMID:23334667; IAGP from ClinVar PMID:12000789; IAGP from ClinVar PMID:12566519; 6 more
- PDGFB (platelet derived growth factor subunit B): IAGP from ClinVar
- PGR (progesterone receptor): EXP from CTD PMID:19731987
- PTEN (phosphatase and tensin homolog): EXP from CTD PMID:12085208; IAGP from ClinVar PMID:12085208
- RAB44 (RAB44, member RAS oncogene family): IAGP from ClinVar PMID:35101336
- SMARCB1 (SWI/SNF related BAF chromatin remodeling complex subunit B1): IAGP PMID:22038540; IAGP from ClinVar PMID:23906836
- SMARCE1 (SWI/SNF related BAF chromatin remodeling complex subunit E1): EXP from CTD PMID:35681054; IAGP from ClinVar PMID:17576681; IAGP PMID:29409008
- SMO (smoothened, frizzled class receptor): EXP from CTD PMID:23334667
- SPON2 (spondin 2): severity, IEP PMID:19885562
- SUFU (SUFU negative regulator of hedgehog signaling): IAGP from ClinVar PMID:35101336
- TERT (telomerase reverse transcriptase): IAGP from ClinVar PMID:35101336
- TNRC6A (trinucleotide repeat containing adaptor 6A): IAGP from ClinVar PMID:35101336
- TP53 (tumor protein p53): IAGP from ClinVar PMID:12759240
- TRAF7 (TNF receptor associated factor 7): IAGP from ClinVar PMID:23348505; IAGP from ClinVar PMID:35101336
- XRCC1 (X-ray repair cross complementing 1): susceptibility, IAGP PMID:18330515
- XRCC3 (X-ray repair cross complementing 3): susceptibility, IAGP PMID:18330515

Further genes annotated to more specific terms (5):
RECQL4, FNDC3B, LZTR1, CDKN2A, RARA
